Merozoite
Homo sapiens, Enrichr library Jensen TISSUES

Set type: genes or proteins expressed in a tissue or cell type
Resource: http://tissues.jensenlab.org/

Genes (33):
- RAP2A (RAP2A, member of RAS oncogene family)
- MCF2 (MCF.2 cell line derived transforming sequence)
- AKR1C2 (aldo-keto reductase family 1 member C2)
- GYPA (glycophorin A (MNS blood group))
- MST1R (macrophage stimulating 1 receptor)
- HABP2 (hyaluronan binding protein 2)
- GYPC (glycophorin C (Gerbich blood group))
- TPO (thyroid peroxidase)
- BSG (basigin (Ok blood group))
- BAG5 (BAG cochaperone 5)
- DHFR (dihydrofolate reductase)
- TWSG1 (twisted gastrulation BMP signaling modulator 1)
- PCSK6 (proprotein convertase subtilisin/kexin type 6)
- KRT83 (keratin 83)
- GYPB (glycophorin B (MNS blood group))
- CD4 (CD4 molecule)
- BAG1 (BAG cochaperone 1)
- APOA5 (apolipoprotein A5)
- DDX41 (DEAD-box helicase 41)
- RHOBTB2 (Rho related BTB domain containing 2)
- SURF4 (surfeit 4)
- CD40LG (CD40 ligand)
- HSPA4 (heat shock protein family A (Hsp70) member 4)
- NANP (N-acetylneuraminic acid phosphatase)
- 18S
- SEC14L2 (SEC14 like lipid binding 2)
- SKA3 (spindle and kinetochore associated complex subunit 3)
- ACKR1 (atypical chemokine receptor 1 (Duffy blood group))
- SALL1 (spalt like transcription factor 1)
- CD2 (CD2 molecule)
- HSPB3 (heat shock protein family B (small) member 3)
- NELFE (negative elongation factor complex member E)
- COQ2 (coenzyme Q2, polyprenyltransferase)
